# photoreceptor cell development (GO:0042461)

Organism: Danio rerio
Source: FishEnrichr library GO Biological Process 2018
Set type: genes annotated to a Gene Ontology biological process

Genes (33):
adgrv1, cdc42, cep290, cerkl, cpsf4, crb2b, crx, dhdds, dnmt3bb, dzank1, exoc5, ift122, ift56, ift57, ift88, irx1a, irx4a, kif17, med29, ninl, odc1, pdzd7a, popdc1, rp1, rp1l1a,
rp1l1b, rp2, rtn4ip1, sec13, shha, si:dkey-242e21, tbx2b, ush2a
